microRNA set: sodium ion binding (GO:0031402)
Species: Mus musculus
Database: miEAA, GO Annotations indirect mature

microRNAs (70):
- mmu-let-7b-5p
- mmu-miR-1187
- mmu-miR-1192
- mmu-miR-1195
- mmu-miR-1197-3p
- mmu-miR-1199-5p
- mmu-miR-129-1-3p
- mmu-miR-129-2-3p
- mmu-miR-149-5p
- mmu-miR-15a-5p
- mmu-miR-17-5p
- mmu-miR-1896
- mmu-miR-1933-3p
- mmu-miR-1b-5p
- mmu-miR-223-3p
- mmu-miR-24-3p
- mmu-miR-26a-5p
- mmu-miR-297a-5p
- mmu-miR-297b-3p
- mmu-miR-298-5p
- mmu-miR-3076-5p
- mmu-miR-3089-5p
- mmu-miR-30e-5p
- mmu-miR-3100-3p
- mmu-miR-3105-3p
- mmu-miR-340-5p
- mmu-miR-34b-5p
- mmu-miR-374c-5p
- mmu-miR-425-5p
- mmu-miR-431-5p
- mmu-miR-451a
- mmu-miR-466a-3p
- mmu-miR-466a-5p
- mmu-miR-466b-3p
- mmu-miR-466c-3p
- mmu-miR-466d-3p
- mmu-miR-466d-5p
- mmu-miR-466e-3p
- mmu-miR-466e-5p
- mmu-miR-466f-3p
- mmu-miR-466i-5p
- mmu-miR-466k
- mmu-miR-466l-5p
- mmu-miR-466m-3p
- mmu-miR-466n-3p
- mmu-miR-466o-3p
- mmu-miR-466p-3p
- mmu-miR-466p-5p
- mmu-miR-467f
- mmu-miR-467g
- mmu-miR-495-3p
- mmu-miR-541-5p
- mmu-miR-542-3p
- mmu-miR-665-3p
- mmu-miR-669e-5p
- mmu-miR-669f-3p
- mmu-miR-669m-3p
- mmu-miR-679-5p
- mmu-miR-703
- mmu-miR-706
- mmu-miR-709
- mmu-miR-712-5p
- mmu-miR-743a-3p
- mmu-miR-743b-3p
- mmu-miR-7b-5p
- mmu-miR-804
- mmu-miR-876-5p
- mmu-miR-881-3p
- mmu-miR-883b-5p
- mmu-miR-9-5p
